Organism: Homo sapiens
Source: Harmonizome dataset HMDB Metabolites of Enzymes
Set type: metabolite
Association: protein-metabolite associations by manual literature curation
Measurement: association by literature curation

Genes (34):
- LPL (lipoprotein lipase)
- LIPG (lipase G, endothelial type)
- PNLIP (pancreatic lipase)
- MOGAT3 (monoacylglycerol O-acyltransferase 3)
- APOB (apolipoprotein B)
- LIPE (lipase E, hormone sensitive type)
- PNLIPRP2 (pancreatic lipase related protein 2 (gene/pseudogene))
- SLC27A1 (solute carrier family 27 member 1)
- MOGAT2 (monoacylglycerol O-acyltransferase 2)
- APOA5 (apolipoprotein A5)
- CD36 (CD36 molecule (CD36 blood group))
- LIPF (lipase F, gastric type)
- LIPA (lipase A, lysosomal acid type)
- LIPC (lipase C, hepatic type)
- PNPLA3 (patatin like domain 3, 1-acylglycerol-3-phosphate O-acyltransferase)
- MOGAT1 (monoacylglycerol O-acyltransferase 1)
- CEL (carboxyl ester lipase)
- CES1 (carboxylesterase 1)
- PNPLA4 (patatin like domain 4, phospholipase and triacylglycerol lipase)
- MTTP (microsomal triglyceride transfer protein)
- CPT1A (carnitine palmitoyltransferase 1A)
- PNLIPRP1 (pancreatic lipase related protein 1)
- APOA4 (apolipoprotein A4)
- CPT1B (carnitine palmitoyltransferase 1B)
- DGAT1 (diacylglycerol O-acyltransferase 1)
- P4HB (prolyl 4-hydroxylase subunit beta)
- APOE (apolipoprotein E)
- APOC3 (apolipoprotein C3)
- MGLL (monoglyceride lipase)
- CETP (cholesteryl ester transfer protein)
- DGAT2 (diacylglycerol O-acyltransferase 2)
- CPT2 (carnitine palmitoyltransferase 2)
- APOA1 (apolipoprotein A1)
- PLB1 (phospholipase B1)

Gene list: TG(20:4(5Z,8Z,11Z,14Z)/18:2(9Z,12Z)/20:4(8Z,11Z,14Z,17Z))
Link: http://www.hmdb.ca/metabolites/HMDB54183
